# proteasomal protein catabolic process

Organism: Canis lupus familiaris
Source: Gene Ontology annotations
Aspect: biological process
Further genes annotated only to more specific terms: 347
Evidence codes: IBA biological aspect of ancestor; IEA electronic annotation

The chemical reactions and pathways resulting in the breakdown of a protein or peptide by hydrolysis of its peptide bonds that is mediated by the proteasome.

Genes annotated directly (2):
- DDI1 (DNA damage inducible 1 homolog 1): involved in, IBA
- ATE1 (arginyltransferase 1): involved in, IBA

Genes annotated directly: involved in, IEA (23):
A0A8I3S0P7 BAG6 DTX4 FAF2 LOC100686569 MARCHF6 NR1D1 NUB1 PMAIP1 PRKN PSMA2 PSMA7 PSMA8 PSMB2 PSMB3 PSMB4 PSMB5 PSMB6 PSMB7 RBX1 RNF41 TRIM21 VCP

Identifier: GO:0010498
Synonyms: proteasome-mediated protein catabolic process; proteasome-mediated protein catabolism
Parent terms: is a protein catabolic process
Child terms with annotated genes: proteasomal ubiquitin-independent protein catabolic process (3); ERAD pathway (82); proteasome-mediated ubiquitin-dependent protein catabolic process (296)
